cap-dependent translational initiation
Sus scrofa, Gene Ontology annotations

The process where the cap structure, composed of a 7- methylguanosine (m7G) group and associated cap-binding proteins, located at the 5' end of an mRNA molecule, which serves as a molecular tag that marks the spot where the 40S ribosomal subunit, is recruited and will then scan in a 5' to 3' direction until an AUG codon is encountered in an appropriate sequence context to initiate mRNA translation.

Identifier: GO:0002191
Parent terms: is a cytoplasmic translational initiation
Aspect: biological process
Evidence codes: IEA electronic annotation

Genes annotated directly (2):
- EIF3D (eukaryotic translation initiation factor 3 subunit D): involved in, IEA
- SLBP (stem-loop histone mRNA binding protein): involved in, IEA
